Gene list: DSEL
Species: Homo sapiens
Database: Harmonizome dataset Pathway Commons Protein-Protein Interactions
Description: dermatan sulfate epimerase-like.  (NCBI Entrez Gene Database, 92126)
Link: http://www.ncbi.nlm.nih.gov/gene/92126
Set type: interacting protein
Association: protein-protein associations from low-throughput or high-throughput protein-protein interaction data
Measurement: association by data aggregation

Genes (8):
- BCAN (brevican)
- BGN (biglycan)
- CSPG4 (chondroitin sulfate proteoglycan 4)
- CSPG5 (chondroitin sulfate proteoglycan 5)
- DCN (decorin)
- NCAN (neurocan)
- SPP1 (secreted phosphoprotein 1)
- VCAN (versican)
